Organism: Sus scrofa
Source: Gene Ontology annotations
Aspect: molecular function
Evidence codes: IBA biological aspect of ancestor; IEA electronic annotation

Genes annotated directly (2):
- TPCN2 (two pore segment channel 2): enables, IBA; IEA
- TPCN1 (two pore segment channel 1): enables, IEA

GO term: intracellularly phosphatidylinositol-3,5-bisphosphate-gated monatomic cation channel activity
Enables the transmembrane transfer of cations by a channel that opens when phosphatidylinositol-3,5-bisphosphate has been bound by the channel complex or one of its constituent parts.
Identifier: GO:0097682
Synonyms: intracellular phosphatidylinositol-3,5-bisphosphate-sensitive monatomic cation channel activity
Parent terms: is a intracellularly ligand-gated monoatomic ion channel activity; is a ligand-gated monoatomic cation channel activity
